Amyloid beta A4 protein (APP)
Therapeutic Target Database, successful target

Gene: APP
Synonyms: Protease nexin-II; PreA4; PN-II; Cerebral vascular amyloid peptide; CVAP; Amyloid-beta precursor protein; Amyloid-beta A4 protein; Alzheimer disease amyloid protein; APPI; APP; AD1; ABPP; A4
Class: Amyloid beta-protein peptide
Function: Functions as a cell surface receptor and performs physiological functions on the surface of neurons relevant to neurite growth, neuronal adhesion and axonogenesis. Interaction between APP molecules on neighboring cells promotes synaptogenesis. Involved in cell mobility and transcription regulation through protein-protein interactions. Can promote transcription activation through binding to APBB1-KAT5 and inhibits Notch signaling through interaction with Numb. Couples to apoptosis-inducing pathways such as those mediated by G(O) and JIP. Inhibits G(o) alpha ATPase activity (By similarity). Acts as a kinesin I membrane receptor, mediating the axonal transport of beta-secretase and presenilin 1. Involved in copper homeostasis/oxidative stress through copper ion reduction. In vitro, copper-metallated APP induces neuronal death directly or is potentiated through Cu(2+)-mediated low-density lipoprotein oxidation. Can regulate neurite outgrowth through binding to components of the extracellular matrix such as heparin and collagen I and IV. The splice isoforms that contain the BPTI domain possess protease inhibitor activity. Induces a AGER-dependent pathway that involves activation of p38 MAPK, resulting in internalization of amyloid-beta peptide and leading to mitochondrial dysfunction in cultured cortical neurons. Provides Cu(2+) ions for GPC1 which are required for release of nitric oxide (NO) and subsequent degradation of the heparan sulfate chains on GPC1.

Drugs by highest clinical status
Approved: Aducanumab (modulator); Lecanemab (modulator); Florbetapir F-18 (modulator)
Phase 3: Solanezumab (modulator); Tramiprosate (antagonist); Bapineuzumab; ALZT-OP1 (inhibitor); Gantenerumab; Crenezumab (modulator); NI-101; GV-971; Donanemab; Donanemab; Curcumin (inhibitor)
Phase 2/3: CAD-106
Phase 2: FRM-0962 (modulator); ALZ-801 (inhibitor); Ponezumab; UB-311 (modulator); GSK933776A (modulator); NIC5-15 (inhibitor); AN-1792 (inhibitor); Trontinemab; ABBV-916; Myo-inositol (inhibitor); T-817MA (inhibitor); AD-35
Phase 1/2: ACI-24; EB-101
Phase 1: AAB-003/PF-05236812 (modulator); Anti-N3pG-Abeta antibody; DWP-09031 (inhibitor); Systebryl (inhibitor); ANVS301; SAR228810; 11C-AZD-2184 (binder); Affitope AD-01; 11C-6-Me-BTA-1 (modulator); LY3372993; ACU193; BEY2153
Discontinued in Phase 2: Affitope AD-02; RN6G (inhibitor)
Discontinued in Phase 1: PF-05236812 (inhibitor)
Phase 0: AAB-002 (modulator)
Preclinical: NN-818 (modulator); Pepticlere (inhibitor)
Investigative: CT-003230 (inhibitor); Mimovax; 123I-DRM-106 (modulator); Gelsolin; 5-methoxy-2-(4-methylaminophenyl)benzofuran (inhibitor); 5-hydroxy-2-(4-methylaminophenyl)benzofuran (inhibitor); 4-(5-(4-(methylamino)phenyl)thiophen-2-yl)phenol (inhibitor); 2,5-bis(4-methoxyphenyl)thiophene (inhibitor); 2,5-bis(2-methoxyphenyl)thiophene (inhibitor); 4-(5-(4-methoxyphenyl)thiophen-2-yl)benzenamine (inhibitor); 1,6-Bis(4'-hydroxyphenyl)-hexa-1,3,5-triene (inhibitor); AZ4800 (inhibitor); ARC-069 (inhibitor); A-887755 (inhibitor); ANA-5 (inhibitor); DEHYDROZINGERONE (inhibitor); IN-N01; Chrysamine -G (inhibitor); TKP-1001 (modulator); ACI-636 (inhibitor); ARN-2966 (inhibitor); SEN-1500 (inhibitor); 4-(5-(4-aminophenyl)thiophen-2-yl)benzenamine (inhibitor); 1,6-bis(4'-dimethylaminophenyl)-hexa-1,3,5-triene (inhibitor); Anticalin (inhibitor); EDN-OL1 (modulator); 18F-AV-45 dimer (modulator); 6-iodo-4'-methylaminoflavone (inhibitor); 2,5-bis(4-nitrophenyl)thiophene (inhibitor); 4-(5-(4-methoxyphenyl)thiophen-2-yl)phenol (inhibitor); ACU-0101979; 4-(5-(4-aminophenyl)thiophen-2-yl)phenol (inhibitor); 2,5-bis(4-Hydroxyphenyl)thiophene (inhibitor); 5-methoxy-2-(4-aminophenyl)benzofuran (inhibitor); RECALL-VAX; 1,6-bis(4'-nitrophenyl)-hexa-1,3,5-triene (inhibitor); SP-08 (inhibitor); 5-hydroxy-2-(4-dimethylaminophenyl)benzofuran (inhibitor); Abloid (inhibitor); KMS-88009 (inhibitor); KNX-Monoclonal204; 2-(4-nitrophenyl)-5-(4-methoxyphenyl)thiophene (inhibitor); DBT-1339 (inhibitor); SB-13 (inhibitor); 5-hydroxy-2-(4-aminophenyl)benzofuran (inhibitor); Gamma-secretase modulators (modulator); 11A1; CD45RB (agonist); 6-iodo-4'-methoxyflavone (inhibitor); 2-(4-(methylamino)phenyl)benzo[d]thiazol-6-ol (inhibitor); SEM-606 (inhibitor); 6-iodo-4'-dimethyaminoflavone (inhibitor); Turmeric extracts (inhibitor); BAN-2203 (modulator); ELND-007 (inhibitor); 5-methoxy-2-(4-dimethylaminophenyl)benzofuran (inhibitor); VK-12 (inhibitor); 1,6-bis(4'-aminophenyl)-hexa-1,3,5-triene (inhibitor); AS-602704 (modulator); 1,6-bis(4'-methylaminophenyl)-hexa-1,3,5-triene (inhibitor)
Investigative: PA-1637 (modulator); 6-iodo-4'-hydroxyflavone (inhibitor); VK-11 (inhibitor); AD-0802; Methionine Sulfoxide (inhibitor); SR-973 (inhibitor)
